Thermoanaerobacterium thermosaccharolyticum DSM 571: curated Gene Ontology annotations
Source: UniProt-GOA
Evidence codes: EXP inferred from experiment; IDA direct assay

6-phosphofructokinase activity (molecular function, GO:0003872)
- pfkB (ATP-dependent 6-phosphofructokinase): enables, EXP PMID:24599311

hexosyltransferase activity (molecular function, GO:0016758)
- spp (Sucrose 6(F)-phosphate phosphorylase): enables, IDA PMID:24599311

lactate racemase activity (molecular function, GO:0050043)
- larA (Lactate racemase): enables, EXP PMID:24710389
